Organism: Homo sapiens
Source: HGNC gene groups

Members (15):
- SULT2B1 (sulfotransferase family 2B member 1)
- SULT4A1 (sulfotransferase family 4A member 1)
- SULT2A1 (sulfotransferase family 2A member 1)
- SULT1A3 (sulfotransferase family 1A member 3)
- SULT1A1 (sulfotransferase family 1A member 1)
- SULT1C2 (sulfotransferase family 1C member 2)
- SULT1A4 (sulfotransferase family 1A member 4)
- SULT1C4 (sulfotransferase family 1C member 4)
- SULT1C3 (sulfotransferase family 1C member 3)
- SULT1E1 (sulfotransferase family 1E member 1)
- SULT6B1 (sulfotransferase family 6B member 1)
- SULT1C5P (sulfotransferase family 1C member 5, pseudogene)
- SULT1A2 (sulfotransferase family 1A member 2)
- SULT1B1 (sulfotransferase family 1B member 1)
- SULT1D1P (sulfotransferase family 1D member 1, pseudogene)

Gene group: Sulfotransferases, cytosolic (SULT)
References: PMID:16322073, PMID:15167709.
Identifier: HGNC group 762
Parent terms: subgroup of Sulfotransferases
